translation release factor complex
Rattus norvegicus, Gene Ontology annotations

A heterodimeric complex involved in the release of a nascent polypeptide chain from a ribosome.

Identifier: GO:0018444
Synonyms: eukaryotic peptide chain release factor
Parent terms: is a protein-containing complex; part of cytoplasm
Aspect: cellular component
Evidence codes: IBA biological aspect of ancestor; IEA electronic annotation; ISO sequence orthology

Genes annotated directly (3):
- Etf1 (eukaryotic translation termination factor 1): part of, IBA; IEA; ISO
- Gspt1 (G1 to S phase transition 1): part of, IBA; IEA; ISO
- Gspt2 (G1 to S phase transition 2): part of, IBA; IEA; ISO
